# efl-1 (E2F/DP family winged-helix DNA-binding domain-containing protein) (part 3 of 3)

Organism: Caenorhabditis elegans
Source: GTRD 18.06
Method: at least one ChIP-seq meta-cluster of the factor in the promoter, -1000 to +100 bp from the transcription start site

Bound genes, continued:
rfgp-1, rfgp-2, rfl-1, rfp-1, rft-2, rga-1, rga-2, rga-3, rga-4, rga-8, rgef-1, rgr-1, rgs-1, rgs-5, rha-1, rha-2, rheb-1, rhgf-3, rib-2, ribo-1, ric-19, ric-3, ric-7, ric-8, rict-1,
rif-1.1, rike-1, ril-1, ril-2, rilp-1, riok-1, rmd-1, rmd-2, rme-1, rme-2, rme-4, rme-6, rme-8, rmh-1, rmh-2, rml-1, rml-3, rnf-1, rnf-121, rnh-2, rnp-2, rnp-5, rnp-6, rnp-8, rnr-1,
rnr-2, rocf-1, rod-1, rog-1, rom-4, rom-5, romo-1, rotr-1, row-1, rpa-1, rpa-2, rpac-19, rpap-2, rpb-10, rpb-11, rpb-12, rpb-2, rpb-3, rpb-4, rpb-5, rpb-6, rpb-7, rpb-8, rpc-1, rpi-2,
rpia-1, rpl-10a, rpl-10L, rpl-11.1, rpl-11.2, rpl-12, rpl-13, rpl-14, rpl-15, rpl-17, rpl-18, rpl-18A, rpl-19, rpl-21, rpl-22, rpl-23, rpl-23A.2, rpl-24, rpl-26, rpl-27A, rpl-28, rpl-29, rpl-3, rpl-30, rpl-31,
rpl-32, rpl-34, rpl-35, rpl-35A, rpl-36, rpl-36A, rpl-37.1, rpl-37A, rpl-38, rpl-39, rpl-4, rpl-41.1, rpl-41.2, rpl-5, rpl-6, rpl-7, rpl-7A, rpl-8, rpl-9, rplp-0, rplp-2.1, rplp-2.2, rpn-1, rpn-11, rpn-12,
rpn-13, rpn-2, rpn-3, rpn-5, rpn-6.1, rpn-6.2, rpn-7, rpn-8, rpn-9, rpoa-1, rpoa-12, rpoa-2, rpr-1, rps-10, rps-11, rps-12, rps-13, rps-14, rps-15, rps-15A, rps-16, rps-17, rps-18, rps-19, rps-2,
rps-20, rps-21, rps-23, rps-24, rps-25, rps-26, rps-27, rps-27A, rps-28, rps-29, rps-3, rps-3A, rps-4, rps-5, rps-6, rps-7, rps-8, rps-9, rpsa-1, rpt-1, rpt-2, rpt-3, rpt-4, rpt-5, rpt-6,
rrf-2, rrf-3, rrp-1, rrsr-1, rsa-1, rsa-2, rsd-2, rsd-3, rsf-1, rskd-1, rskn-1, rsl-24D1, rsp-1, rsp-2, rsp-3, rsp-5, rsp-6, rsp-7, rsp-8, rsr-1, rsr-2, rsu-1, rsy-1, rtcb-1, rte-1,
rte-2, rte-4, rte-5, rtfo-1, rtw-5, rtw-6, ruvb-1, ruvb-2, sac-2, sacm-1L, saeg-2, sahd-1, sam-4, sams-3, san-1, sap-140, saps-1, sar-1, sars-1, sars-2, sas-4, sas-5, sas-6, sas-7, sax-1,
sax-2, sax-7, sbt-1, scav-3, scc-1, scc-2, scc-3, scm-1, sco-1, scpl-3, scpl-4, scpr-1, scyl-1, sdc-1, sdc-2, sdc-3, sde-2, sdha-1, sdha-2, sdhb-1, sdhd-1, sds-22, sdz-1, sdz-35, sea-2,
sec-11, sec-12, sec-15, sec-16A.1, sec-16A.2, sec-23, sec-24.1, sec-24.2, sec-3, sec-31, sec-5, sec-61.A, sec-61.B, sec-61.G, sec-62, sec-8, seip-1, sek-3, sel-1, sel-10, sel-5, sel-9, sem-5, sep-1, serp-1.1,
serp-1.2, set-1, set-10, set-16, set-17, set-2, set-21, set-23, set-26, set-3, set-4, set-6, set-9, sftb-1, sftb-2, sftb-6, sftd-3, sfxn-1.2, sfxn-5, sgn-1, sgo-1, sgt-1, shc-1, sike-1, simr-1,
sin-3, sip-1, sir-2.1, sir-2.2, ska-1, ska-3, skih-2, skn-1, skpt-1, skr-1, skr-11, skr-16, skr-17, skr-18, slc-25A18.2, slc-25A32, slc-25A42, slc-25A46, slc-30A5, slc-30A9, slc-36.1, slc-36.4, slc-46A, sld-2, slfl-4,
slmp-1, slr-2, slrp-1, sls-2.1, sls-2.13, sls-2.14, sls-2.15, sls-2.16, sls-2.17, sls-2.18, sls-2.19, sls-2.2, sls-2.4, sls-2.5, sls-2.6, sls-2.7, sls-2.8, sls-2.9, sluh-7, sly-1, sma-10, sma-2, sma-6, sma-9, smap-1,
smc-3, smc-4, smc-5, smc-6, smcl-1, smg-1, smg-2, smg-8, smg-9, smgl-1, smgl-2, smn-1, smo-1, smr-1, smrd-1, sms-1, sms-2, sms-3, smu-1, smu-2, smy-2, smy-3, sna-2, sna-3, snap-1,
snb-1, snf-10, snf-6, snfc-5, snpc-1.1, snpc-1.2, snpc-1.4, snpc-3.1, snpc-3.2, snpc-3.3, snpc-3.4, snpc-4, snpn-1, snr-1, snr-2, snr-3, snr-4, snr-5, snr-6, snr-7, snrp-3, snrp-40.1, snt-2, snt-4, snu-13,
snu-23, snu-66, snx-1, snx-13, snx-3, sod-1, sod-2, sod-4, sop-2, sop-3, sor-3, sorf-1, spas-1, spat-1, spat-2, spat-3, spc-1, spcs-1, spcs-2, spd-1, spd-2, spd-5, spdl-1, spds-1, spe-36,
spe-39, spe-41, spe-46, spe-48, spe-6, spe-9, spg-7, spgt-1, sphr-1, spig-1, spig-12, spig-16, spig-18, spin-4, spk-1, spn-4, spo-11, spop-1, spot-1, spp-26, spr-1, spr-2, spr-4, spsb-1, spsb-2,
spsp-1, spt-16, spt-5, sptf-3, sqd-1, sql-1, sqv-1, sqv-3, sqv-4, sqv-6, sqv-8, srd-38, srd-4, srd-6, srdf-2.1, srdf-3, sre-18, sre-23, srf-3, srh-16, srh-170, srh-2, srh-212, srh-267, srh-269,
srh-48, srh-76, srh-8, srh-89, sri-5, srlf-7, srp-7, srpa-68, srpa-72, srpr-1.1, srpr-1.2, srpr-2.2, srr-10, srrt-1, srsx-10, sru-48, srw-95, srx-89, srz-97, ssb-1, ssl-1, ssup-72, sta-1, stc-1, stdh-1,
sti-1, stip-1, stl-1, stn-1, str-138, str-141, str-193, str-225, str-253, strl-1, strm-1, stt-3, suca-1, such-1, sucl-1, sucl-2, suco-1, suds-3, suf-1, sun-1, sup-1, sup-17, sup-24, sup-28, sup-35,
sup-36, sup-39, sup-46, sup-5, sup-6, sup-7, sup-9, supr-1, sur-2, sut-1, sut-2, sut-6, swah-1, swd-2.2, swp-1, sws-1, swsn-1, swsn-2.2, swsn-3, swsn-4, swsn-6, swsn-7, swsn-9, swt-1, swt-4,
swt-7, syd-2, syf-1, syf-2, syf-3, sygl-1, sym-3, sym-4, symk-1, syp-1, syp-2, syp-3, syp-4, syp-5, syp-6, sys-1, syx-5, szy-20, szy-4, T01B4.4, T01B4.7, T01B4.8, T01B4.t1, T01B4.t4, T01B7.5,
T01C1.9, T01C1.t1, T01C3.2, T01C3.3, T01C8.9, T01G1.t2, T01H3.3, T01H3.7, T01H3.8, T01H8.7, T02E1.2, T02E1.9, T02G6.5, T02G6.t1, T03A1.5, T03D3.5, T03E6.t1, T03F1.12, T03F6.3, T03F7.14, T03F7.8, T03G6.5, T03G6.6, T03G6.t1, T04A8.17,
T04A8.8, T04C10.7, T04C10.8, T04C12.14, T04C12.15, T04C12.18, T04C12.22, T04C12.24, T04C12.27, T04C12.29, T04C9.11, T04C9.8, T04D3.10, T04D3.5, T04D3.t1, T04D3.t2, T04D3.t3, T04D3.t4, T04F8.15, T04F8.2, T04F8.t1, T05A12.3, T05A12.4, T05A6.10, T05A6.9,
T05A8.9, T05B9.1, T05F1.2, T05G11.9, T05H10.1, T05H10.4, T06A10.107, T06C12.16, T06D4.1, T06D8.11, T06D8.12, T06D8.17, T06D8.9, T06E6.1, T06E8.2, T06E8.4, T06E8.6, T06G6.13, T06G6.15, T07A9.12, T07A9.15, T07C4.3, T07D10.t1, T07D3.12, T07D3.2,
T07D3.9, T07D4.5, T07E3.4, T07F10.3, T07F8.4, T07H6.t1, T07H6.t2, T08A9.15, T08A9.t1, T08B2.13, T08B2.4, T08B2.t1, T08B6.64, T08G11.9, T08G5.11, T08G5.18, T08G5.3, T09A5.15, T09B4.2, T09B4.8, T09B4.t1, T09B4.t2, T09B9.1, T09B9.4, T09F3.4,
T09F5.t1, T10B10.11, T10B10.13, T10B10.14, T10B10.4, T10B10.t1, T10B10.t2, T10B11.6, T10B11.8, T10B5.13, T10B5.3, T10B5.4, T10B9.11, T10B9.12, T10C6.10, T10C6.16, T10C6.7, T10C6.9, T10D4.6, T10E9.2, T10E9.8, T11F1.10, T11F8.1, T11F8.2, T11F8.4,
T11F9.13, T11G6.2, T11G6.5, T12B5.16, T12C9.7, T12E12.44, T12F5.2, T12G3.11, T12G3.6, T13C5.6, T13F2.2, T13F2.6, T13H2.6, T13H2.8, T13H2.9, T14B4.3, T14B4.8, T14B4.t1, T14F9.13, T14F9.2, T14F9.t1, T14G11.1, T14G8.3, T15B12.t1, T15B7.15,
T16D1.t1, T16G1.18, T16G1.9, T18D3.1, T18D3.9, T18D3.t1, T19A5.13, T19A5.8, T19A6.1, T19B4.5, T19B4.8, T19C3.11, T19C3.6, T19C4.11, T19C4.12, T19C4.16, T19C4.17, T19C4.19, T19C4.t1, T19E7.22, T19E7.25, T19E7.26, T19E7.29, T19H12.2, T20B12.12,
T20B12.3, T20D4.13, T20F10.2, T20F7.1, T20G5.16, T20G5.9, T21B10.3, T21B10.4, T21B4.18, T21B4.19, T21B4.t1, T21C9.16, T21E3.2, T21G5.7, T22A3.11, T22A3.t1, T22C1.1, T22C1.11, T22C1.12, T22C1.17, T22C1.5, T22D1.19, T22D1.5, T22D1.8, T22F3.2,
T22F3.t1, T22F3.t2, T22F3.t4, T22F7.t1, T22G5.3, T23D8.3, T23F1.8, T23F1.9, T23F1.t1, T23F1.t2, T23F11.10, T23F11.7, T23F6.3, T23G11.11, T23G11.12, T23H2.3, T23H4.t1, T24A11.5, T24A11.7, T24A11.8, T24B8.12, T24B8.21, T24B8.22, T24B8.3, T24B8.7,
T24D1.2, T24D1.3, T24D1.6, T24G10.2, T24H10.1, T24H10.11, T24H10.4, T24H7.6, T25B6.10, T25B6.t2, T25B9.8, T25D1.3, T25E4.3, T25E4.t1, T25G3.1, T25G3.3, T26A8.6, T26C11.10, T26C11.4, T26C11.9, T26C11.t1, T26E3.4, T26G10.1, T27A1.1, T27A3.12,
T27A3.9, T27A8.8, T27C4.7, T27D1.4, T27E7.10, T27E9.2, T27F6.6, T27F7.8, T28A8.4, T28A8.6, T28B11.1, T28B11.12, T28B11.13, T28B11.14, T28B11.17, T28B11.18, T28B4.14, T28B4.t1, T28B8.1, T28C12.t1, T28C6.7, T28C6.8, T28D6.10, T28D6.13, T28D6.15,
T28D6.5, T28D6.6, T28D9.1, T28D9.11, T28D9.13, T28F2.1, T28F2.2, T28F2.t1, T28F4.1, T28F4.4, taap-1, tac-1, tads-1, taf-10, taf-11.3, taf-12, taf-3, taf-4, taf-6.1, taf-6.2, taf-7.2, taf-8, taf-9, tag-123, tag-124,
tag-131, tag-151, tag-266, tag-267, tag-280, tag-281, tag-294, tag-296, tag-30, tag-322, tag-325, tag-335, tag-340, tag-342, tag-353, tag-51, tag-52, tag-65, tag-72, tag-77, tam-1, tank-1, tars-1, tasp-1, tass-1,
tat-3, tat-4, tax-6, tba-2, tbb-1, tbb-2, tbc-11, tbc-14, tbc-18, tbc-20, tbc-3, tbcb-1, tbcc-1, tbcd-1, tbck-1, tbg-1, tbx-9, tcab-1, tceb-3, tcer-1, tdc-1, tdo-2, tdp-1, tdpt-1, tebp-2,
teg-1, teg-4, tent-5, tex-2, tfg-1, tftc-1, tgn-38, tgs-1, thoc-3, thoc-5, thoc-7, thum-1, tiar-1, tiar-2, tif-1A, tig-2, tim-1, timm-17B.1, timm-23, tin-13, tin-44, tin-9.1, tin-9.2, tipn-1, tir-1,
tkt-1, tlf-1, tmbi-4, tmed-1, tmed-10, tmed-3, tmed-4, tmem-107, tns-1, toc-1, toca-2, toe-1, toe-2, tofu-1, tofu-2, tofu-5, tofu-6, tofu-7, tol-1, tom-1, tomm-20, tomm-40, tomm-7, tomm-70, top-2,
tos-1, tost-1, tpa-1, tpp-2, tra-1, tra-4, tram-1, trap-1, trap-2, trap-3, trap-4, trcs-1, tre-1, tres-1, tric-1B.2, trm-1, trm-2A, trm-61A, trmt-10A, trpp-10, trpp-11, trpp-5, trpp-6, trpp-9, trr-1,
try-1, try-3, try-5, tsen-34, tsfm-1, tsn-1, tsp-21, tspo-1, tsr-2, ttb-1, ttc-37, ttc-4, ttc-5, ttc-7, ttll-4, ttm-1, tts-1, tts-2, ttx-7, tub-2, tufm-1, tufm-2, tut-2, twf-2, twk-10,
twk-13, twk-2, twk-45, twk-5, txbp-3, txdc-15, txdc-9, txt-13, txt-14, txt-19, tyms-1, tyr-3, uad-2, uaf-2, uba-1, uba-2, uba-5, ubc-12, ubc-18, ubc-19, ubc-20, ubc-21, ubc-22, ubc-25, ubc-3,
ubc-6, ubc-7, ubc-9, ubh-4, ubl-5, ubq-1, ubq-2, ubql-1, ubr-4, ubr-5, ubxn-1, ubxn-2, ubxn-3, ubxn-6, ucr-1, ucr-2.1, ucr-2.2, uev-1, ufbp-1, ufc-1, ufd-1, ufd-2, ufd-3, ufm-1, uggt-1,
ugt-12, ugt-20, ugt-26, ugt-28, ugt-61, ugt-64, ugtp-1, ulp-2, ulp-3, ulp-4, ulp-5, umps-1, unc-101, unc-103, unc-108, unc-11, unc-112, unc-115, unc-116, unc-119, unc-132, unc-14, unc-16, unc-23, unc-24,
unc-26, unc-33, unc-36, unc-37, unc-40, unc-45, unc-50, unc-59, unc-60, unc-61, unc-69, unc-73, unc-76, unc-80, unc-85, unc-93, unc-94, uncp-18, ung-1, upb-1, upp-1, uri-1, urm-1, use-1, usip-1,
uso-1, usp-14, usp-3, usp-39, usp-4, usp-46, usp-48, usp-5, usp-50, usp28, utp-20, utx-1, uvs-1, vab-10, vab-19, vamp-7, vars-1, vbh-1, VC5.2, vdac-1, VF15C11L.1, VF23B12L.1, vha-1, vha-10, vha-12,
vha-13, vha-14, vha-15, vha-16, vha-17, vha-18, vha-19, vha-8, vha-9, vhp-1, vig-1, viln-1, vkmt-1, vnut-1, vpr-1, vps-15, vps-18, vps-2, vps-20, vps-24, vps-25, vps-26, vps-28, vps-32.1, vps-33.1,
vps-33.2, vps-35, vps-36, vps-37, vps-39, vps-4, vps-50, vps-51, vps-60, vps-72, vrk-1, vrp-1, vsra-1, vtip-1, VW02B12L.2, VW02B12L.t1, VY10G11R.1, W01A8.2, W01C9.6, W01D2.3, W01D2.7, W01D2.8, W01D2.9, W01G7.4, W01H2.11,
W02B3.3, W02C12.4, W02D3.4, W02D7.9, W02D9.2, W02G9.7, W02G9.9, W02G9.t1, W02G9.t2, W02H3.t1, W02H5.11, W02H5.17, W02H5.2, W03A5.2, W03B1.5, W03B1.9, W03C9.11, W03C9.2, W03C9.5, W03C9.9, W03C9.t1, W03D8.7, W03F8.4, W03F9.1, W03F9.2,
W03G1.5, W03G11.t1, W03H9.2, W04A8.1, W04A8.2, W04A8.6, W04B5.3, W04B5.5, W04C9.2, W04C9.4, W04C9.6, W04D2.11, W04D2.12, W04D2.14, W04D2.4, W04D2.7, W05B2.8, W05B5.1, W05F2.3, W05F2.6, W05H12.4, W05H7.1, W06A11.4, W06A7.8, W06B11.7,
W06B4.1, W06D11.3, W06D4.3, W06G6.t1, W06H8.12, W06H8.15, W06H8.16, W06H8.17, W06H8.5, W06H8.6, W07E6.5, W07G1.23, W08A12.2, W08E12.7, W08E3.4, W08F4.1, W08F4.10, W08F4.11, W08F4.14, W08F4.15, W08F4.21, W08F4.3, W08F4.7, W08G11.6, W09B6.4,
W09C5.1, W09D6.1, W09D6.10, W09D6.t1, W09D6.t2, W09G10.t1, W09G10.t2, W09G10.t3, W09G12.10, W09G3.8, W09H1.7, W10C8.12, W10C8.14, W10C8.8, W10G11.t1, W10G11.t2, wac-1.1, wago-1, wago-2, wago-4, wah-1, wapl-1, WBGene00010429, WBGene00014465, WBGene00016041,
WBGene00017915, WBGene00017953, WBGene00019670, WBGene00021577, WBGene00021803, WBGene00195249, wbp-11, wbp-4, wdfy-2, wdfy-3, wdr-20, wdr-23, wdr-46, wdr-48, wdr-5.1, wdr-5.3, wdr-54, wdr-60, wee-1.3, wht-3, wht-7, wip-1, wrb-1, wrm-1, wrt-3,
wshc-2, wshc-4, wts-1, wve-1, wwp-1, xbp-1, xbx-6, xnd-1, xnp-1, xol-1, xpa-1, xpb-1, xpf-1, xpo-1, xpo-2, xpo-3, xpo-7, xrep-4, xrn-2, Y104H12A.t1, Y104H12D.2, Y105C5A.1268, Y105C5A.1272, Y105C5B.1415, Y105C5B.19,
Y105C5B.20, Y105C5B.5, Y105C5B.t1, Y105C5B.t2, Y105C5B.t3, Y105C5B.t4, Y105E8A.2, Y105E8A.20, Y105E8B.15, Y105E8B.7, Y106G6D.5, Y106G6E.7, Y106G6G.2, Y106G6H.16, Y106G6H.6, Y108G3AL.10, Y108G3AL.8, Y110A2AL.t2, Y110A2AR.1, Y110A7A.15, Y110A7A.23, Y110A7A.24, Y110A7A.9, Y111B2A.1, Y111B2A.12,
Y111B2A.2, Y111B2A.25, Y111B2A.32, Y111B2A.33, Y111B2A.34, Y116A8C.29, Y116A8C.30, Y116A8C.43, Y116A8C.48, Y116A8C.50, Y116A8C.9, Y116F11A.3, Y119C1A.1, Y119C1B.10, Y119D3B.12, Y119D3B.24, Y119D3B.t1, Y11D7A.10, Y14H12B.1, Y14H12B.2, Y15E3A.13, Y15E3A.8, Y17D7C.3, Y17G7A.4, Y17G7B.18,
Y17G7B.21, Y17G7B.25, Y17G9B.2, Y17G9B.4, Y17G9B.5, Y18D10A.29, Y18D10A.3, Y18D10A.4, Y18H1A.16, Y18H1A.9, Y18H1A.t1, Y20F4.8, Y22D7AL.10, Y22D7AL.17, Y22D7AL.4, Y22D7AL.6, Y22D7AL.t3, Y22D7AL.t4, Y22D7AR.2, Y23H5A.9, Y23H5B.10, Y23H5B.7, Y24D9A.10, Y24D9A.11, Y24D9A.14,
Y24D9A.6, Y24D9A.7, Y24D9A.9, Y24F12A.1, Y25C1A.8, Y25C1A.t1, Y25C1A.t2, Y32B12B.2, Y32B12B.4, Y32G9A.13, Y32G9A.2, Y32H12A.8, Y34B4A.15, Y34B4A.7, Y34D9A.3, Y34D9A.8, Y37A1B.330, Y37A1B.331, Y37A1B.332, Y37A1B.334, Y37A1B.336, Y37A1B.337, Y37A1B.t1, Y37B11A.3, Y37B11A.5,
Y37D8A.2, Y37E11AL.3, Y37E11AM.2, Y37E11B.1, Y37E11B.11, Y37E11B.16, Y37E11B.5, Y37E11B.6, Y37E11B.t1, Y37E11C.3, Y37E3.20, Y37E3.21, Y37E3.22, Y37E3.26, Y37E3.27, Y37E3.29, Y37F4.6, Y37H2A.16, Y37H9A.4, Y38A10A.10, Y38A10A.7, Y38A10A.8, Y38C1AA.1, Y38C1BA.1, Y38E10A.22,
Y38E10A.24, Y38E10A.30, Y38E10A.31, Y38E10A.33, Y38E10A.t1, Y38F2AL.12, Y38F2AL.8, Y38F2AR.12, Y38F2AR.14, Y38F2AR.16, Y38F2AR.17, Y38F2AR.3, Y38H6C.16, Y38H6C.9, Y38H8A.10, Y39A1A.21, Y39A1A.22, Y39A1A.29, Y39A1A.t1, Y39A3CL.3, Y39A3CL.4, Y39A3CL.7, Y39B6A.10, Y39B6A.13, Y39B6A.3,
Y39B6A.34, Y39B6A.37, Y39B6A.42, Y39B6A.43, Y39B6A.5, Y39B6A.70, Y39B6A.74, Y39B6A.t9, Y39C12A.9, Y39E4B.10, Y39E4B.5, Y39E4B.6, Y39G10AR.11, Y39G10AR.24, Y39G10AR.26, Y39G10AR.30, Y39G10AR.9, Y39G8B.2, Y40A1A.2, Y40B1B.7, Y40C5A.16, Y40C5A.17, Y41C4A.11, Y41C4A.17, Y41C4A.23,
Y41C4A.24, Y41C4A.30, Y41C4A.9, Y41D4A.4, Y41D4A.6, Y41D4B.4, Y41E3.1, Y41E3.22, Y41E3.459, Y41E3.464, Y41E3.7, Y41E3.8, Y42H9AR.1, Y42H9AR.4, Y43D4A.t2, Y43F4A.5, Y43F4A.6, Y43F4A.t1, Y43F4A.t2, Y43F4B.10, Y43F8B.2, Y43F8C.22, Y43F8C.3, Y43F8C.7, Y43F8C.9,
Y43F8C.t6, Y44A6C.1, Y44A6C.3, Y44A6C.4, Y44E3A.1, Y45F10D.7, Y45F3A.1, Y45G12B.2, Y45G5AM.4, Y45G5AM.7, Y46E12BL.2, Y46E12BL.9, Y46E12BM.1, Y46G5A.18, Y46G5A.34, Y46G5A.39, Y46G5A.40, Y47D3A.1, Y47D3A.14, Y47G6A.14, Y47G6A.22, Y47G6A.25, Y47G6A.3, Y47G6A.33, Y47G6A.34,
Y47G7B.2, Y47H9C.14, Y47H9C.8, Y48A6B.3, Y48A6C.1, Y48A6C.10, Y48A6C.4, Y48A6C.6, Y48B6A.16, Y48B6A.18, Y48B6A.21, Y48B6A.23, Y48C3A.20, Y48C3A.25, Y48G10A.1, Y48G10A.2, Y48G1A.1, Y48G1A.2, Y48G1BM.8, Y48G1C.12, Y48G1C.8, Y48G8AL.17, Y48G8AL.18, Y48G8AL.19, Y48G9A.11,
Y48G9A.6, Y48G9A.7, Y49A10A.2, Y49E10.16, Y49E10.21, Y49E10.32, Y49E10.34, Y49E10.36, Y49E10.t1, Y49F6B.2, Y49F6B.8, Y49F6B.9, Y49G5B.5, Y4C6A.3, Y4C6A.4, Y4C6B.1, Y4C6B.3, Y4C6B.7, Y4C6B.98, Y4C6B.t1, Y50C1A.2, Y50D4A.1, Y50D4A.3, Y50D4A.4, Y50D4A.5,
Y50D4C.10, Y50D4C.2, Y50D4C.5, Y50D4C.8, Y50D4C.9, Y50D7A.8, Y50E8A.12, Y50E8A.5, Y51A2D.28, Y51H4A.939, Y51H4A.940, Y51H4A.t4, Y51H7BM.2, Y51H7BR.9, Y51H7BR.t1, Y51H7C.3, Y51H7C.7, Y52B11A.10, Y52B11A.19, Y52B11A.3, Y53C10A.1, Y53C10A.17, Y53C10A.18, Y53C10A.6, Y53C12A.11,
Y53C12A.12, Y53C12A.3, Y53C12A.t1, Y53C12B.1, Y53C12B.8, Y53F4B.11, Y53F4B.19, Y53F4B.39, Y53F4B.45, Y53F4B.47, Y53F4B.48, Y53F4B.54, Y53F4B.9, Y53G8AM.8, Y53G8AR.6, Y53G8AR.8, Y53G8B.2, Y53G8B.3, Y53G8B.t4, Y53G8B.t5, Y53G8B.t9, Y53H1A.2, Y54E10A.10, Y54E10A.11, Y54E10BR.2,
Y54E2A.4, Y54E2A.8, Y54E5A.5, Y54E5B.2, Y54F10AL.1, Y54F10AR.1, Y54F10BM.13, Y54F10BM.9, Y54G11A.14, Y54G11A.17, Y54G11A.2, Y54G11A.4, Y54G11A.7, Y54G2A.12, Y54G2A.21, Y54G2A.26, Y54G2A.28, Y54G2A.40, Y54G2A.44, Y54G2A.45, Y54G2A.58, Y54G2A.67, Y54G2A.70, Y54G2A.73, Y54G2A.t2,
Y54G2A.t3, Y54G2A.t5, Y54G9A.12, Y54G9A.15, Y54G9A.16, Y54G9A.17, Y54G9A.5, Y54G9A.7, Y54G9A.8, Y54H5A.5, Y55B1AR.2, Y55D9A.2, Y55F3AM.13, Y55F3AM.9, Y55F3AR.2, Y55F3BL.6, Y55F3BR.1, Y55F3BR.15, Y55F3BR.16, Y55F3BR.17, Y55F3BR.19, Y55F3BR.6, Y55F3BR.9, Y55F3BR.t1, Y56A3A.28,
Y56A3A.31, Y56A3A.33, Y57A10A.13, Y57A10A.14, Y57A10A.29, Y57A10A.3, Y57A10A.38, Y57A10A.40, Y57E12AL.1, Y57E12AL.6, Y57G11B.4, Y57G11B.t1, Y57G11C.1130, Y57G11C.1135, Y57G11C.1141, Y57G11C.1145, Y57G11C.22, Y57G11C.3, Y57G11C.33, Y57G11C.43, Y57G11C.5, Y57G11C.57, Y57G11C.8, Y57G7A.1, Y58A7A.3,
Y58A7A.5, Y59A8B.12, Y59A8B.37, Y59A8B.8, Y59C2A.2, Y59C2A.3, Y59E1B.5, Y59E1B.t2, Y59E9AL.36, Y59H11AR.6, Y60A3A.19, Y60A3A.8, Y61A9LA.10, Y61A9LA.3, Y62E10A.13, Y62E10A.20, Y62F5A.12, Y62F5A.14, Y62F5A.15, Y62F5A.16, Y65A5A.1, Y65A5A.25, Y65A5A.26, Y65A5A.t1, Y65A5A.t2,
Y65A5A.t3, Y65A5A.t4, Y65B4A.2, Y65B4A.8, Y65B4BL.3, Y65B4BL.4, Y65B4BL.7, Y65B4BR.10, Y66D12A.10, Y66D12A.16, Y66D12A.21, Y66D12A.28, Y66D12A.29, Y66D12A.6, Y66D12A.7, Y66D12A.8, Y66D12A.t1, Y67A10A.14, Y67D2.2, Y67D2.5, Y67H2A.10, Y67H2A.2, Y67H2A.7, Y69A2AR.1, Y69A2AR.16,
Y69A2AR.18, Y69A2AR.28, Y69A2AR.32, Y69A2AR.36, Y69A2AR.37, Y69A2AR.38, Y69A2AR.39, Y69A2AR.41, Y69A2AR.t2, Y69A2AR.t3, Y69E1A.15, Y69H2.7, Y6B3B.14, Y6B3B.15, Y6D1A.1, Y70C5A.5, Y70C5A.t1, Y71A12B.18, Y71A12B.30, Y71A12B.31, Y71D11A.7, Y71F9AL.1, Y71F9AL.12, Y71F9AL.19, Y71F9AL.21,
Y71F9AL.8, Y71F9AL.9, Y71F9AM.7, Y71F9AR.2, Y71F9B.1, Y71F9B.21, Y71F9B.6, Y71G12A.4, Y71G12B.10, Y71G12B.13, Y71G12B.28, Y71G12B.30, Y71G12B.35, Y71G12B.37, Y71G12B.44, Y71H2AM.11, Y71H2AM.20, Y71H2AM.3, Y71H2AM.6, Y71H2B.12, Y71H2B.8, Y73B3A.1, Y73B3A.18, Y73B3A.20, Y73B3A.23,
Y73B3A.30, Y73B3A.4, Y73B6A.14, Y73B6BL.14, Y73B6BL.283, Y73B6BL.288, Y73B6BL.29, Y73B6BL.31, Y73B6BL.45, Y73B6BL.t1, Y73C8B.2, Y73C8B.3, Y73C8B.9, Y73E7A.1, Y73E7A.6, Y73F8A.1164, Y73F8A.1165, Y73F8A.1173, Y73F8A.26, Y73F8A.5, Y73F8A.t1, Y73F8A.t3, Y74C9A.6, Y75B12B.1, Y75B12B.11,
Y75B12B.12, Y75B12B.16, Y75B8A.18, Y75B8A.19, Y75B8A.23, Y75B8A.31, Y75B8A.49, Y75B8A.59, Y75B8A.7, Y75B8A.8, Y75D11A.3, Y76A2B.10, Y76B12C.3, Y76B12C.4, Y76B12C.6, Y77E11A.7, Y7A5A.13, Y7A5A.16, Y7A5A.2, Y7A5A.t1, Y7A5A.t4, Y7A9D.62, Y7A9D.63, Y7A9D.64, Y7A9D.65,
Y7A9D.66, Y7A9D.t1, Y7A9D.t2, Y7A9D.t3, Y81G3A.1, Y82E9BR.14, Y82E9BR.19, Y82E9BR.27, Y82E9BR.3, Y82E9BR.30, Y82E9BR.t1, Y87G2A.1, Y87G2A.16, Y87G2A.18, Y87G2A.25, Y92H12A.5, Y92H12A.8, Y92H12A.t1, Y92H12BM.1, Y92H12BR.2, Y92H12BR.3, Y92H12BR.7, Y94H6A.3, Y94H6A.5, Y95B8A.4,
Y95B8A.6, Y97E10AL.4, Y97E10AR.1, Y97E10AR.6, Y97E10C.1, Y97E10C.t1, Y9C9A.111, yif-1, yju-2, ymel-1, ythc-2, zak-1, ZC13.1, ZC155.4, ZC204.13, ZC204.14, ZC21.10, ZC239.6, ZC247.2, ZC247.6, ZC262.2, ZC308.4, ZC328.5, ZC404.1, ZC404.16,
ZC404.17, ZC410.9, ZC412.12, ZC412.13, ZC412.15, ZC412.5, ZC412.t1, ZC434.4, ZC434.8, ZC443.3, ZC443.8, ZC449.10, ZC449.t1, ZC455.t1, ZC477.3, ZC506.1, ZC581.14, ZC8.6, zen-4, zfp-1, zfp-2, zfp-3, zfr-1, zhit-1, zhp-1,
zhp-2, zhp-3, zhp-4, zig-11, zip-1, zip-2, zip-4, zip-9, zipt-1, zipt-11, zipt-2.4, zipt-9, ZK1010.10, ZK1010.2, ZK1067.10, ZK1067.t1, ZK1098.2, ZK1098.3, ZK1127.5, ZK1127.6, ZK1128.10, ZK1236.5, ZK1248.15, ZK1248.19, ZK1290.22,
ZK1290.5, ZK1307.8, ZK1320.11, ZK1320.9, ZK1321.4, ZK154.4, ZK154.5, ZK154.t3, ZK154.t4, ZK185.9, ZK20.8, ZK20.9, ZK265.10, ZK265.11, ZK287.11, ZK287.12, ZK287.7, ZK370.10, ZK370.11, ZK381.63, ZK40.4, ZK40.5, ZK418.5, ZK484.10, ZK484.6,
ZK484.9, ZK507.t1, ZK512.2, ZK512.4, ZK512.8, ZK524.4, ZK546.18, ZK546.2, ZK563.8, ZK563.t1, ZK593.13, ZK593.14, ZK617.11, ZK622.1, ZK622.4, ZK622.6, ZK622.8, ZK622.t1, ZK632.10, ZK632.11, ZK632.16, ZK632.4, ZK632.9, ZK637.12, ZK637.14,
ZK637.6, ZK643.2, ZK643.5, ZK643.9, ZK652.15, ZK675.7, ZK678.11, ZK678.t1, ZK686.2, ZK688.5, ZK688.7, ZK697.16, ZK783.8, ZK783.t1, ZK792.10, ZK792.7, ZK795.2, ZK795.3, ZK816.3, ZK816.8, ZK816.9, ZK822.t1, ZK829.13, ZK829.7, ZK858.6,
ZK892.6, ZK899.10, ZK899.9, ZK899.t1, ZK909.3, ZK930.13, ZK945.12, ZK945.13, ZK970.10, ZK970.11, ZK973.1, ZK973.11, ZK973.8, ZK994.7, ZK994.t2, znf-207, znf-236, znf-598, znf-706, znfx-1, zoo-1, ztf-15, ztf-17, ztf-25, ztf-28,
ztf-3, ztf-6, ztf-7, ztf-9, zwl-1, zyg-1, zyg-11, zyg-12, zyg-8, zyg-9
